Compound: Kinome_2926
Species: Homo sapiens
Database: DSigDB
Evidence: kinase inhibitor profiling, Roche panel

Targets (1):
- CHEK1 (checkpoint kinase 1): Ki 10.0 nM
